# NEDD8 conjugating enzyme activity

Organism: Gallus gallus
Source: Gene Ontology annotations
Aspect: molecular function
Evidence codes: IEA electronic annotation; ISS sequence or structural similarity

Isoenergetic transfer of NEDD8 from one protein to another via the reaction X-NEDD8 + Y = Y-NEDD8 + X, where both the X-NEDD8 and Y-NEDD8 linkages are thioester bonds between the C-terminal amino acid of NEDD8 and a sulfhydryl side group of a cysteine residue.

Genes annotated directly (1):
- UBE2F (ubiquitin conjugating enzyme E2 F (putative)): enables, IEA; ISS

Identifier: GO:0061654
Parent terms: is a NEDD8 transferase activity; is a ubiquitin-like protein conjugating enzyme activity
